Organism: Drosophila melanogaster
Source: Alliance of Genome Resources curated wild-type expression

Genes expressed here (1):
- tll (tailless): (embryonic stage 11, in situ reporter) PMID:12835380

Structure: Pad8 neuroblast
Neuroblast 8 of the dorsal anterior protocerebrum.
Identifier: FBbt:00005849
Parent terms: is a dorsal anterior protocerebral neuroblast
